Organism: Homo sapiens
Source: Enrichr library NCI-60 Cancer Cell Lines
Set type: genes highly expressed in a cancer cell line relative to other lines
Resource: http://biogps.org/downloads/

Genes (108):
FHL3, SMS, ASB7, MSN, SLC39A2, NES, DIO2, PADI4, CD44, VLDLR, TNFAIP2, EPHA3, ADGRL3, ELOVL6, POU3F4, PMEPA1, STRA6, KDELR2, LMO4, MICA, DPYSL3, CD58, ARHGAP11A, LOC339290, COPS2,
MSL3, MID1, PHTF1, PDIA3, S100A2, TRIM2, TMCC1, IKBKG, HHAT, ITGB1BP1, AGPS, SOCS2, CCL2, PGRMC1, LDLRAP1, DAPK2, MRM2, ATG4A, DGKG, EMC7, GTF2F2, GABPB1, PIPOX, ADAM19, SIX5,
ITGB4, FSCN1, TUBGCP4, LYPD1, LOC100289042, SSX2IP, SLC2A1, LIPG, CDC42, NF2, VCP, DRC9, PADI2, DUT, ADAM12, LPCAT4, TTLL7, MOXD1, PTN, FGD1, CHST1, DHRS3, EID1, AOPEP, FAM120C,
SOX3, DNAAF5, TJP1, CHST3, PLOD1, PDLIM4, BMP1, RAC1, NEDD9, HS3ST3A1, NEFL, NOP10, SREBF1, RPRM, AVEN, DBNDD1, PPP1CB, TP53BP1, PSMD10, PLCE1, LOC100286895, FZR1, DPYSL4, EIF3B, PREP,
NLGN4X, PLEKHS1, IGFBP2, NR2E1, INTS15, SECISBP2L, AFG2B, MFAP1

Gene set: U251
